Gene list: HP_ABNORMAL_CIRCULATING_IGG_CONCENTRATION
Species: Homo sapiens
Database: MSigDB 2026.2.Hs, Human Phenotype Ontology
Description: Abnormal circulating IgG concentration. An abnormal deviation from normal levels of IgG immunoglobulin in blood. []
Exact source: HP:0410242

Members (147):
- ADA (adenosine deaminase)
- AICDA (activation induced cytidine deaminase)
- ALG12 (ALG12 alpha-1,6-mannosyltransferase)
- ARHGEF1 (Rho guanine nucleotide exchange factor 1)
- ATM (ATM serine/threonine kinase)
- ATP6AP1 (ATPase H+ transporting accessory protein 1)
- B2M (beta-2-microglobulin)
- BACH2 (BACH transcriptional regulator 2)
- BLM (BLM RecQ like helicase)
- BLNK (B cell linker)
- BTK (Bruton tyrosine kinase)
- CARD10 (caspase recruitment domain family member 10)
- CASP10 (caspase 10)
- CASP8 (caspase 8)
- CBLB (Cbl proto-oncogene B)
- CCND1 (cyclin D1)
- CD19 (CD19 molecule)
- CD247 (CD247 molecule)
- CD3D (CD3 delta subunit of T-cell receptor complex)
- CD3E (CD3 epsilon subunit of T-cell receptor complex)
- CD3G (CD3 gamma subunit of T-cell receptor complex)
- CD40 (CD40 molecule)
- CD40LG (CD40 ligand)
- CD79B (CD79b molecule)
- CD81 (CD81 molecule)
- CNBP (CCHC-type zinc finger nucleic acid binding protein)
- COPZ1 (coat protein complex I subunit zeta 1)
- CR2 (complement C3d receptor 2)
- CSNK2A1 (casein kinase 2 alpha 1)
- CTLA4 (cytotoxic T-lymphocyte associated protein 4)
- CTPS1 (CTP synthase 1)
- CXCR4 (C-X-C motif chemokine receptor 4)
- DCLRE1C (DNA cross-link repair 1C)
- DMRT2 (doublesex and mab-3 related transcription factor 2)
- DOCK11 (dedicator of cytokinesis 11)
- DOCK8 (dedicator of cytokinesis 8)
- EPG5 (ectopic P-granules 5 autophagy tethering factor)
- ERCC2 (ERCC excision repair 2, TFIIH core complex helicase subunit)
- EXTL3 (exostosin like glycosyltransferase 3)
- FAS (Fas cell surface death receptor)
- FASLG (Fas ligand)
- FNIP1 (folliculin interacting protein 1)
- ICOS (inducible T cell costimulator)
- IFIH1 (interferon induced with helicase C domain 1)
- IFNGR1 (interferon gamma receptor 1)
- IGHG2 (immunoglobulin heavy constant gamma 2 (G2m marker))
- IGKC (immunoglobulin kappa constant)
- IKBKG (inhibitor of nuclear factor kappa B kinase regulatory subunit gamma)
- IKZF2 (IKAROS family zinc finger 2)
- IL21 (interleukin 21)
- IL2RB (interleukin 2 receptor subunit beta)
- IL2RG (interleukin 2 receptor subunit gamma)
- IL6R (interleukin 6 receptor)
- IL6ST (interleukin 6 cytokine family signal transducer)
- IL7R (interleukin 7 receptor)
- IPO8 (importin 8)
- IRF2BP2 (interferon regulatory factor 2 binding protein 2)
- IRF4 (interferon regulatory factor 4)
- IRF8 (interferon regulatory factor 8)
- ITGAV (integrin subunit alpha V)
- ITK (IL2 inducible T cell kinase)
- ITPR3 (inositol 1,4,5-trisphosphate receptor type 3)
- IVNS1ABP (influenza virus NS1A binding protein)
- JAK3 (Janus kinase 3)
- KDM6A (lysine demethylase 6A)
- KMT2D (lysine methyltransferase 2D)
- KNSTRN (kinetochore localized astrin (SPAG5) binding protein)
- LCK (LCK proto-oncogene, Src family tyrosine kinase)
- LIG1 (DNA ligase 1)
- LRBA (LPS responsive beige-like anchor protein)
- LYN (LYN proto-oncogene, Src family tyrosine kinase)
- MAN2B2 (mannosidase alpha class 2B member 2)
- MAP3K14 (mitogen-activated protein kinase kinase kinase 14)
- MGAT2 (alpha-1,6-mannosyl-glycoprotein 2-beta-N-acetylglucosaminyltransferase)
- MOGS (mannosyl-oligosaccharide glucosidase)
- MS4A1 (membrane spanning 4-domains A1)
- NAE1 (NEDD8 activating enzyme E1 subunit 1)
- NBN (nibrin)
- NCKAP1L (NCK associated protein 1 like)
- NFKB2 (nuclear factor kappa B subunit 2)
- NFKBIA (NFKB inhibitor alpha)
- NHEJ1 (non-homologous end joining factor 1)
- NLRP1 (NLR family pyrin domain containing 1)
- ORAI1 (ORAI calcium release-activated calcium modulator 1)
- OTULIN (OTU deubiquitinase with linear linkage specificity)
- PDCD1 (programmed cell death 1)
- PGM3 (phosphoglucomutase 3)
- PIK3CD (phosphatidylinositol-4,5-bisphosphate 3-kinase catalytic subunit delta)
- PIK3CG (phosphatidylinositol-4,5-bisphosphate 3-kinase catalytic subunit gamma)
- PIK3R1 (phosphoinositide-3-kinase regulatory subunit 1)
- PMM2 (phosphomannomutase 2)
- POLD1 (DNA polymerase delta 1, catalytic subunit)
- POLD3 (DNA polymerase delta 3, accessory subunit)
- POMP (proteasome maturation protein)
- PRIM1 (DNA primase subunit 1)
- PSMB8 (proteasome 20S subunit beta 8)
- PSMB9 (proteasome 20S subunit beta 9)
- PTCRA (pre T cell antigen receptor alpha)
- PTPRC (protein tyrosine phosphatase receptor type C)
- RAC2 (Rac family small GTPase 2)
- RAG1 (recombination activating 1)
- RAG2 (recombination activating 2)
- RASGRP1 (RAS guanyl releasing protein 1)
- REL (REL proto-oncogene, NF-kB subunit)
- RFX5 (regulatory factor X5)
- RFXANK (regulatory factor X associated ankyrin containing protein)
- RFXAP (regulatory factor X associated protein)
- RNF113A (ring finger protein 113A)
- RNF168 (ring finger protein 168)
- RNF31 (ring finger protein 31)
- RNU6ATAC (RNA, U6atac small nuclear)
- SASH3 (SAM and SH3 domain containing 3)
- SEC61A1 (SEC61 translocon subunit alpha 1)
- SH2D1A (SH2 domain containing 1A)
- SH3KBP1 (SH3 domain containing kinase binding protein 1)
- SLC19A1 (solute carrier family 19 member 1)
- SLC5A6 (solute carrier family 5 member 6)
- SON (SON DNA and RNA binding protein)
- SP110 (SP110 nuclear body protein)
- SPI1 (Spi-1 proto-oncogene)
- SPINK5 (serine peptidase inhibitor Kazal type 5)
- SPPL2A (signal peptide peptidase like 2A)
- STAT2 (signal transducer and activator of transcription 2)
- STIM1 (stromal interaction molecule 1)
- STING1 (stimulator of interferon response cGAMP interactor 1)
- SYK (spleen associated tyrosine kinase)
- TCF3 (transcription factor 3)
- TCN2 (transcobalamin 2)
- TGFB1 (transforming growth factor beta 1)
- TLR8 (toll like receptor 8)
- TNFRSF11A (TNF receptor superfamily member 11a)
- TNFRSF13B (TNF receptor superfamily member 13B)
- TNFRSF13C (TNF receptor superfamily member 13C)
- TNFRSF9 (TNF receptor superfamily member 9)
- TOM1 (target of myb1 membrane trafficking protein)
- TONSL (tonsoku like, DNA repair protein)
- TOP2B (DNA topoisomerase II beta)
- TPP2 (tripeptidyl peptidase 2)
- TRAF3 (TNF receptor associated factor 3)
- TRMU (tRNA mitochondrial 2-thiouridylase)
- TYMS (thymidylate synthetase)
- UNG (uracil DNA glycosylase)
- VPS33A (VPS33A core subunit of CORVET and HOPS complexes)
- WAS (WASP actin nucleation promoting factor)
- XIAP (X-linked inhibitor of apoptosis)
- ZAP70 (zeta chain of T cell receptor associated protein kinase 70)
- ZBTB24 (zinc finger and BTB domain containing 24)
